# PMC3145766-pone.0022856.s007.xlsx-Down-reg-overrep-bp-BINGO-Unnamed 90

Organism: Homo sapiens
Source: Enrichr library Rummagene signatures
Set type: gene sets mined from supplementary tables of open-access papers
Resource: https://rummagene.com/

Labelled down (11):
- CCNE2 (cyclin E2)
- RPL39L (ribosomal protein L39 like)
- VPS13A (vacuolar protein sorting 13 homolog A)
- DDX60 (DExD/H-box helicase 60)
- LDHB (lactate dehydrogenase B)
- MRE11 (MRE11 double strand break repair nuclease)
- IRF6 (interferon regulatory factor 6)
- SCGB3A2 (secretoglobin family 3A member 2)
- KCNS3 (potassium voltage-gated channel modifier subfamily S member 3)
- TNMD (tenomodulin)
- NUP107 (nucleoporin 107)

Study: PMC3145766
